GO term: uridine phosphorylase activity
Species: Xenopus tropicalis
Database: Gene Ontology annotations
Description: Catalysis of the reaction: uridine + phosphate = uracil + alpha-D-ribose 1-phosphate.
Identifier: GO:0004850
Parent terms: is a pyrimidine-nucleoside phosphorylase activity
Aspect: molecular function
Evidence codes: IBA biological aspect of ancestor; IEA electronic annotation

Genes annotated directly (2):
- upp1 (uridine phosphorylase 1): enables, IEA; IBA
- upp2 (uridine phosphorylase 2): enables, IEA; IBA
